Organism: Mus musculus (genes given as human orthologs)
Source: Harmonizome dataset Allen Brain Atlas Adult Mouse Brain Tissue Gene Expression Profiles
Set type: tissue
Association: gene-tissue associations by differential expression of gene across tissues
Measurement: gene expression by in situ hybridization

High expression (769):
PKMYT1, PILRB, CRYGD, SORD, BCL10, MYBPHL, PDGFRL, FGF19, RCBTB2, SH3BGRL2, NOD2, CENPQ, ALOX5, ZDHHC12, TTC23L, TM7SF2, METTL21C, MTRFR, ZSCAN29, ATP6V1E1, BRMS1L, PDCD10, PARP2, ZCWPW1, TMED1,
LCORL, MOCS3, ARHGEF6, THUMPD1, TMPRSS11A, EIF3I, UBE2I, PHB2, DNLZ, CEP162, PON3, FRMD4A, GFRAL, CHMP1A, CACNG1, THTPA, MSTO1, TEX264, SLC28A3, POLG, SAMM50, SPNS3, GSTM1, BIN1, SLC22A23,
KRT40, BAP1, PSMB1, WDR1, TAS2R7, SNRNP25, ABCA2, DYNC1I1, N4BP3, SLC36A4, RNF14, IFNK, QPRT, ATG5, ACTC1, ZNF397, PIKFYVE, HSPG2, SERPINA11, EMILIN3, NHLH1, ERMP1, RBM27, ETNK2, ATP5IF1,
IGDCC3, ZNF652, NME5, NEURL3, PLLP, DENND5A, GMPS, AURKC, TAS2R41, PCDHGA3, TBC1D2B, RNF41, SCNN1G, USP54, TMEM17, TMEFF1, HOXB13, SLC12A3, NCOA4, GTSE1, SMTNL2, GPR162, AVL9, MPPE1, C1orf74,
COQ7, PPCS, KCTD21, USP42, PSMD1, FAM168B, CHPF2, POU2AF3, KCNJ16, EFCC1, NAA60, EP400, MNAT1, MISP, OR2B11, DAZAP2, CCDC184, SGO2, ABCD3, CIMAP1D, RYK, MGST3, VPS29, CTRL, DAP,
GUK1, GRM8, CALHM4, SNX5, BCAS3, TMEM45A, ATP5MC3, ATP2B3, C6orf15, MROH7, OSTN, FAM124B, ADGB, PRR18, TLL1, MMP10, SPAM1, TOR1AIP1, MYO6, LCTL, HDDC3, ACOT8, GPR37, LRP2BP, ASB13,
TMCC2, APMAP, TNFSF15, MKKS, ANLN, SLC38A4, SEZ6L2, PNPLA7, C10orf88, PEX16, GRIK4, SPATC1L, LRMDA, TRAP1, CUL5, BCL2L1, CNNM2, FAN1, COX14, SLC16A3, SIK3, RAB29, ARHGDIG, GSX2, KLHDC8A,
LIF, DCT, MCM3, GFI1B, TRAF5, ZYX, ALDOC, ODF4, RTP4, ARID4B, CAPN5, MARK4, OTOR, LOC101928991, EMD, TRIP11, CBLC, PCDHAC1, TAF13, EDIL3, CFAP299, DSC2, HHAT, VKORC1L1, HMOX1,
CAPZA3, RSRC1, KRT222, UGCG, CCDC25, POLM, LRRC27, GML, PLP1, BMP8A, KLF2, ESD, RRAGB, M6PR, ARID1A, HES6, CYTH2, CSTB, SMURF1, ANKRD28, CHURC1, SOWAHB, ATPAF2, NDUFC2, S100A3,
FA2H, KANSL2, ACP7, FRRS1, PGRMC2, RAF1, STK3, ZBTB21, ZNF384, RNASEH2C, RNF224, ADAMTSL2, UQCRC2, RBKS, AKR1B1, GTPBP8, ARHGAP44, TRIM14, SLCO3A1, SNX27, ALPK2, GJB1, ZNF438, NDUFA3, CLDN12,
TFPI, CDC42BPG, ARL8B, DIP2B, CDKN2B, TRIM8, NSUN4, MOK, ENPP5, LMX1B, CCNH, PDZD7, YAE1, ARTN, SEC16B, S100A16, OASL, TUBA3E, NUP210, DENND2C, ZFP2, PYCR2, UPK1B, MTRR, TSHZ2,
REEP5, OMG, PSMA6, GALNT15, ELF4, PANK4, IFI44L, CDK19, DMBT1, FEZ1, FRS3, SCEL, FAM228B, S100B, SCN10A, COA3, PCGF3, EPS15L1, TRIP4, AP3S2, AGR3, NHERF2, CYP2S1, DAAM1, FAM135A,
RPS28, CREB3, GALM, HSPA4L, CUL4A, GPHA2, OCM, PALB2, SNX6, PLET1, GATAD2A, BEX3, OPTN, ERAL1, MARCHF5, ZNF503, TRAPPC3, DNMBP, APOB, MRM3, PEX14, LPIN1, CCL25, CDC5L, CDC16,
UTP3, SNX19, MPZL2, TMEM184C, SLC51B, SLC25A31, ZMYND8, MPP4, FBXO3, PRR9, ALDH16A1, WDR18, DRAM2, TEX36, B3GNT8, PSMD14, NXPH2, JMJD4, PIRT, AURKB, SEPTIN4, TKTL2, EIF2AK1, RNF13, TMPRSS12,
COX6A1, WWOX, MYH7, FBXL7, SEPTIN3, CARD9, USP19, PIGT, PDCD6, DNA2, COQ9, C1orf115, GALNTL5, VPS50, OR52D1, SLCO2A1, DNAJC1, TSLP, FASTK, VPS52, TIMCC, KANK4, SMAP2, GATM, AP1G1,
PLCL1, THUMPD2, PCDHGA2, VEPH1, DAP3, ZSWIM7, BARD1, GREM2, STARD10, MRPL58, RAB30, ZNF217, DCDC2, GFPT2, SACK1H, CAMSAP3, JAM3, APOC2, NRBP1, GCAT, SMU1, REL, GOLGB1, DCTN3, MSH5,
EMC9, AICDA, MC4R, TMEM190, ATL1, TCP11L1, DENND3, APCS, EPRS1, ECSIT, SDF4, NDUFS8, ALLC, HPS1, FGGY, UBAC1, AURKA, NOC3L, MCM2, TSLIG3C, PBDC1, HIF1AN, GJA8, TAF7L, EDDM3B,
RASSF2, SELENOI, CA2, HLX, MCCC1, TBXAS1, YOD1, LTC4S, BEND3, PSMA5, CTBP1, FBXO40, OR10J5, ERAP1, NDUFV2, DIP2A, ABCB9, ZMPSTE24, ADIPOR2, PDLIM2, ATG9B, NCKIPSD, PSMD5, ELOVL1, LMNA,
GCC1, KLF7, YIF1A, FKBP3, TGFB1I1, SLC30A9, PBLD, TCHHL1, SULT1C3, ABCC2, RIC3, LEMD3, TBX21, SCARB2, BSG, MYOM3, C9orf85, OGFOD3, OSGIN1, HNMT, BAZ2B, MINAR1, ANTKMT, NUS1, SDAD1,
NUDT15, FBXO28, TRAT1, BTD, CCDC177, ATP5F1A, KLHL32, RNF115, GRM6, ELP3, MAP2K6, STC1, ORC3, MTMR4, CEPT1, SPEN, DTD1, MBNL1, HGH1, EMP2, LAG3, NFAM1, TSTD2, ANKRD55, NGFR,
AMD1, ST6GAL2, APBA1, RAP2C, DRG2, GLTP, CLDN11, MFSD12, SLC16A4, PIGP, MMEL1, IRAK1, LRRC49, BNIP3L, NDUFB2, CAPRIN1, SLC3A2, DAPK3, ROPN1L, DDX47, MYB, IQSEC3, ATP1B4, KCNA3, SLAMF1,
ANKRD35, PSMG2, RIMKLA, WNT7B, CDHR3, IL20RA, EXOC6B, SOX13, MINDY1, ALG1, FAM78B, TMEM97, PPM1A, SLC71A2, NDUFA2, ATP8A2, TMEM35A, CLIC5, EPB41L3, ATP8B2, STAT6, TMEM185B, PCBD2, PLK3, MCTS1,
UTP15, ATG9A, OR4Q3, PLK1, EXOG, PI4K2A, GUCY1A2, ISCU, UTP6, LRRC8A, TNNI3, EIF3F, GAB3, ABRAXAS2, QNG1, SLC6A9, SLC25A42, CYSLTR1, EIF2B3, FOLR2, CMTM5, STOML2, ABCD4, HDHD2, WDHD1,
TPT1, ATP8B1, CCDC34, RBM4B, MIMS1, IMPG1, RGS2, BHLHA9, MYH14, BLTP3A, TNFAIP8, MINPP1, SLC9A1, PADI1, RAB20, EPCAM, COA4, HAO2, DYNLT4, TRIM55, MSRB1, ANGPTL1, CCS, SPOPL, SCN7A,
SLC25A25, APBB1, SOX10, RIPPLY2, MRPL32, REX1BD, RFC3, RCHY1, PSAT1, RAB3GAP1, NPHP4, HSD17B2, TRAF7, SEC24A, PSMB7, MED8, FAM174C, ATG2A, ABHD11, PATZ1, FSD1, HCAR2, DNASE1L1, ARL2BP, SUCO,
ATG12, SPG7, HSD3B1, FCF1, PPIP5K2, LGMN, FBXL21P, TOM1L2, TSHB, MT-ND3, HACD1, EMC7, SAMD15, PGLYRP2, MAP3K20, SPINT4, CDC42EP5, AHR, ZNF639, SLC25A37, SLC38A10, MRPL4, SLC35D2, MRPL35, NXPE3,
ELAVL1, AGPAT3, ATP5PF, GAS6, ASB1, JKAMP, PGF, MLXIPL, ATP9B, EDEM1, KIF13B, YARS1, PARPBP, MAP1LC3B, ZNF496, RTN4IP1, NANOG, TMLHE, PLBD2, IMPA2, MLLT11, SPAG9, CIB3, PNPLA6, EGF,
MAGEE1, FAM170A, HCRTR1, TMCO1, MIGA1, SLC35B2, SGPP1, GSTM2, RPGR, TCEA3, ADAMDEC1, SPOCK2, FBP2, SMIM12, PAIP2B, FBLN7, NACA, GAS1, CD48, CCL19, PANX2, SNRPD2, HSPBP1, PHB1, RPP21,
HTT, SLC35E3, WDR12, ORAI1, MAP4K5, CCDC127, PPCDC, MOBP, ZSCAN30, MSS51, GNAZ, CCR4, LGR5, BMP5, APOM, BBS7, LBX1, DDX1, MPC1, DLX5, IQSEC1, BIN3, MSH6, SFRP2, H1-2,
PLAAT1, LAT2, LY6G5C, YWHAH, GLDN, SCRT2, HCRTR2, PTTG1IP, NUDT21, PIP4P1, NEGR1, ARHGEF12, PLSCR5, CIMAP1A, SELENOT, RHOG, ATP5PB, AP2A1, EIF4A3, TAGLN3, KLHL15, TTC39B, MTBP, ADAM23, SSPOP,
GAS2L1, CHAF1B, ISOC1, YIPF6, PLA2G4A, SNCB, CLYBL, SLC38A12, RHAG, RNF222, SGSM3, DNMT3B, GBP5, COX7B, PKNOX1, ENDOD1, CLDN8, KDM5D, AVPR2

Low expression (743):
NMI, ANPEP, ZNF467, HK2, THBS1, CELF3, TDRD6, VWA5B1, SLC7A11, RNFT1, NCKAP1L, DLC1, SMARCAD1, FGFBP1, POPDC1, EYA1, KIF24, PRKCG, C15orf40, RAPGEFL1, PCDHGA9, SRSF11, TMEM121B, STK32B, PCSK5,
CTXN1, RAC3, NPR3, RADX, GPSM1, MOXD1, CITED2, IL23A, SPAG8, PSIP1, PLXNB2, CFAP141, VEGFC, DMRT1, XRCC1, CLRN1, B9D1, CSPG4, NPL, PELP1, DKC1, ARL13B, SAXO6, PTPN2, SGMS2,
CD6, GGH, GPR137C, LGALS4, NPPC, FREM1, GCM2, PDK1, ZNF777, DOCK4, TMEM196, MAOA, SASH1, TNFRSF1A, CDC42BPA, DAB2, SYNGAP1, KCTD13, PRRG1, SAXO2, TRAPPC6A, MMD, MST1R, LINGO3, HRH3,
SACK1A, IRAK1BP1, CYB561, ATP4B, PPP1R3B, RFC1, KCNJ4, SFPQ, ZMYND10, NPY1R, SORCS2, ITPRIPL1, TBCCD1, CBLN1, PRM3, PPP1R17, DRP2, LUC7L2, COL7A1, PIK3R6, MPIG6B, ITPKA, IFRD1, GPR39, ADAM21,
RFC5, ORC4, AKR1C4, FMOD, PAXX, INTS13, PFKFB4, RTBDN, CFAP90, ELMOD2, OR10P1, CCDC68, OSBPL11, TNFRSF18, PTPRK, ZMAT1, DOCK2, TFAP2B, NDST3, LRRC58, PRAG1, HNRNPM, NUDT13, CCDC17, PCK2,
FAM13C, JPH2, TMEM229A, MECP2, MAP3K14, RAI2, EPC2, ATP6V0D2, FBXL3, ARHGDIB, SPATA21, PDXP, NNAT, DNAJB5, SYCP1, CD200R1L, LAMC3, SLC25A38, SLC30A2, ZC3H12D, CDKL3, WDR19, SRRM4, SPATA46, RAPH1,
GSE1, ACBD7, TIPE3, PTPRB, SSC5D, SLC66A1, ARHGAP33, RIMS3, ALPK1, TRAM1, SCAI, NAT14, BRWD3, PRDM16, ITPRIP, TES, SUZ12, SHISA7, ITM2C, GDF1, GAL3ST2, SOX30, MRPL33, S100A8, CYP8B1,
EDNRB, KLHL6, TMOD4, HEBP1, PIWIL1, FADS2, ARL15, PLEK, DOCK8, ZNF729, MALT1, GFRA2, REV1, CNBP, ZBTB37, AP4E1, LTBR, RPH3AL, TRPC6, GCM1, MMP25, EYA2, C5orf47, RNF25, HPGD,
FOXS1, CDC42SE1, TP53I11, IGSF6, TMEM86A, C16orf90, KLHL28, ZNF780B, DLG4, CD3D, EP300, RIC1, PPP1R3C, TBPL1, ATP7A, EEPD1, CELF2, MAP3K5, KIRREL1, DBR1, FHIP1B, ZNF335, TBX19, PSME2, SLC2A12,
MIMS2, CACNA1G, PLAT, PCDH8, MS4A1, CSE1L, LDHA, ZNF287, NUP35, PLEKHH2, AJAP1, CDX1, SRD5A2, ZP1, MMP20, CBX4, C8A, UNC13B, ATP9A, FAM107A, LTBP4, ZCCHC24, B2M, NWD2, NAAA,
KCTD2, TET3, TSNAXIP1, RDH5, F11R, SF3B3, SARNP, PKIB, SUN5, HOXC10, STK11, CASZ1, ACBD4, SPINT2, POLR3D, CENPC, PLEC, RELN, SAXO4, ERBIN, CKMT2, ZGPAT, LUC7L3, PROS1, OXTR,
HEY2, TROAP, DKK1, SHC1, CD2AP, GPR146, MAN2C1, SRCAP, MOB1A, CCDC57, ECHDC2, LIN7A, CAPN10, IMP4, LUZP2, POLE, IQGAP3, FNBP4, WNT10A, LIMD2, GRXCR1, CADPS2, TM9SF1, GRIK3, SULF1,
LRRN2, MTG2, ITGAL, PIGS, OLR1, SMARCA1, B3GNT4, IL9R, ARPC5L, DIMT1, NOTUM, SUN1, TINAG, MED22, ITGB2, TOR3A, CNNM4, ARHGEF7, LOC390937, TTC13, SEC14L1, TM9SF2, TBC1D20, ANKRD26, CENPE,
RGS9, CABCOCO1, AGBL5, KAT6A, UPK1A, NPFFR2, TARDBP, USP30, TEX46, HPD, RFX4, ABCD1, SLC6A17, FEZF2, FXYD3, ORAI3, PDS5B, CCDC181, SSTR1, ERLIN2, COA5, BAG4, CD47, ZMIZ2, PIGA,
TMEM263, HTRA3, SEPTIN12, INHBA, SH3TC2, CHTF8, CNPPD1, PCDHGA5, TSLIG3A, UBTD1, SPIB, PKHD1L1, KHDRBS2, XKR4, SHISA5, SCUBE3, KHNYN, ITIH4, USP53, ARFRP1, FNDC3A, RETREG3, INTS14, PRR23A, CDK13,
FCMR, PRDM6, SERPINB9, PCDHGB4, TMIE, LOC101928761, TTPAL, PDZRN4, ZER1, ZC3H3, ZNF25, RAP2B, PCED1B, CPB2, NEMP1, SFRP5, MYL1, NARF, FOSB, KCNK18, HORMAD2, GALR3, OR14J1, ARG2, SMAD9,
CCDC82, GNG13, TRMT13, SDC3, PPDPF, TNC, DNAAF3, KLRG2, JPH4, GFY, SRSF10, ME3, RAD54L2, CAMK2A, EML5, TIPE2, GAS7, BAZ1B, FSTL4, ZFAND3, PPT2, CFLAR, SP110, APOH, C9orf78,
ITM2A, STK26, PRP4K, GRK3, SIX3, RBM12, ZSCAN5B, GEMIN8, SLC16A2, HECTD4, DPP7, CRELD2, FIZ1, TIMP3, TMPRSS11E, APOLD1, TGIF2, TAC1, MAPK8IP3, PARP6, SPRN, NREP, LEPR, POSTN, PLA2G2F,
HNRNPU, HAUS1, DCLK1, MIB2, KCNIP2, CCDC169-SOHLH2, TMEM88, SULT1B1, HEXB, CCDC171, DMRTC2, ARMC3, PUM2, CCK, RARRES1, HNRNPA2B1, SUGP2, IER5L, KRT4, SLC44A5, CDCA2, SMIM24, SYNE2, PRKG1, C3orf70,
GALNT13, DNAI4, BFSP2, SIGLEC10, TMEM120A, SIMC1, KCNK5, MAP3K2, AMPD1, OR1L8, PPP4R3B, CTC1, KIF2B, TAS2R31, ATXN1, DDX46, MAB21L4, SBF2, GPR83, NFKBIB, CBFA2T3, RAD51D, IGFBP5, FRMPD2, MPP2,
TRIM40, IL5RA, ADGRL3, SLC60A1, CCNB3, ARL5B, CENATAC, SYF2, ICAM5, STRN4, MPP7, POR, QRFPR, NMD3, BPTF, C16orf46, ZNF91, PCSK2, NR1I2, SLFN12L, ADGRD1, MGAT4C, BBIP1, ZNF606, LGR4,
CCDC33, CMKLR1, RAPGEF1, TREM2, HOXB9, CASP3, ABCA9, SPOCK3, DNAI3, HS2ST1, PRKCQ, MOB3C, EXOC3L2, RTL1, UPF3A, NUB1, ANKS1B, MERTK, FAM131A, GFI1, STYK1, ZIC1, PSRC1, IWS1, RSL1D1,
FOXD1, INSM1, NCF1, TM4SF1, IL1RAP, XPO5, NSMCE3, FLT3LG, AP4S1, SYT14, KLF10, TIMP2, SLC25A16, HEXD, LPL, CTPS2, TRIM17, TNFAIP3, GAPDHS, CDKN1B, SNX18, SCN3A, NOBOX, EDAR, GSDMD,
RNF141, LACTB2, ATR, SVEP1, KMT2C, IZUMO3, NEUROD2, CTU1, HPSE, DYNLT1, FKBP5, WNK4, UGT1A1, GNAQ, SP7, VWA2, GSTCD, TAF1C, PCDHGA8, TMEM63C, PHC3, CYP46A1, ZC3H12A, DISP3, GDF6,
MNT, OR1Q1, GLIPR1L2, SLC12A9, IL18, GPR20, EGFL7, XCR1, PER1, ACE2, CD2, ST3GAL2, PRICKLE3, PALM, PCSK1, GNB4, ADAD1, MVP, BRI3, TMEM42, EIF4E3, NYX, IRF2BPL, SKA1, RMDN2,
ZNF512B, MOV10, PCDH20, TTC36, HTR7, HEYL, TOB1, CTNNB1, SENP1, SLC35F4, AP1M2, NDST1, MAK16, RPRD2, RAD9B, HDGFL3, CDKL5, MAD2L1, CFAP126, WASF2, ZMYND11, CABP5, EFCAB9, DCLRE1A, RALY,
BSX, LPAR4, C2orf80, TMEM116, SRGAP1, OPTC, CEP295NL, ITGB8, ZNF646, CHRNA3, RSPH14, SNAPC3, LGALS3, PDLIM4, AFP, NOP14, ZNF445, GPR149, NCCRP1, SCGB3A1, RASAL2, PITPNM2, EIF4A2, C2CD4C, SHISA4,
STAC, STEEP1, AKAP8L, B9D2, GDPGP1, CYRIA, PTGES, IQCC, SAMD14, TMEM177, C1RL, TRMT10C, CHN2, RAB11FIP4, TRRAP, TRIM60, LHFPL4, COCH, BCDIN3D, TIMM13, PABPN1, FRS2, LAMB3, ADAM12, RBM46,
IL21R, PLPPR1, SLC22A25, RAB5B, GNB1L, UACA, SMARCAL1, MTA2, TGM1, GID8, PAQR6, PLEKHA2, PAPOLA, CALML5, MTCL1, TNRC6B, ACOT9, CTDNEP1, CCR10, DDR2, CEP295, TMCO5A, HMGXB4, PLCB1, ZNF14,
GAL3ST3, CPED1, KIFBP, GTF2F1, POLR1D, ABR, SCN9A, RBPMS, SPHKAP, SEC22A, CDIN1, FYRD1, RSPH4A, PAQR3, COL5A1, HNRNPDL, LIN28A, GIGYF2

Set: retropontine reticular area
